Organism: Homo sapiens
Source: DisGeNET, all sources
Class: Mental or Behavioral Dysfunction

Score 0.3 or more (7):
SLC6A3, CHRNA4, IL1B, POMC, CHRNB2, HTR7, BHLHE41

Score 0.1 to 0.3 (170):
SNCA, LRRK2, MAPT, MECP2, GNAO1, ATXN3, PRNP, ATXN2, SLC2A1, CDKL5, TFAP2B, RAI1, SATB2, ATXN10, MBD5, ASXL3, PROKR2, ADH1C, AGA, ASPA, CTNNB1, DBH, DCTN1, DDC, SARDH,
EIF4G1, EML1, FGFR1, FLII, FLT1, GBA1, GCH1, GLRA1, GLRB, GLUD2, GNS, GRIK2, HCRT, HDC, HNMT, NDST1, IDUA, KCNA1, KMT2A, NAGLU, NDP, NEUROD2, NR4A2, OTX2, PIGC,
POU1F1, PPT1, PROP1, RAD21, CLIP1, SARS1, ATXN8OS, SCN2A, SGSH, ST3GAL3, SLC18A2, SMARCC2, SOX2, SOX3, SPR, STXBP1, TBP, TCF20, THRA, THRB, NKX2-1, TRHR, TRIO, TSHB, TSHR,
EZR, WFS1, EPM2A, TUSC3, LHX3, SMC1A, PRSS12, CASK, CRADD, HESX1, PIGQ, USP8, SMC3, AIFM1, SLC6A5, AIMP1, MED23, TECR, GABBR2, CLOCK, SNCAIP, HDAC4, ARNT2, GPHN, WARS2,
SLC9A6, DEAF1, CORIN, STAG2, KDM5B, WDR4, SEPTIN9, LIAS, WDR45, MAN1B1, PNKP, TNIK, IQSEC2, SPART, VPS13A, DNAJC13, WASHC4, ADNP, FRRS1L, FBXO7, NIPBL, RTTN, SIN3A, GIGYF2, HIBCH,
BSCL2, REM1, DCPS, SLC45A1, NSDHL, SEPSECS, CRBN, PIGP, RSRC1, CC2D1A, NSUN2, LINS1, SETD5, ATAD3A, VPS35, HDAC8, FMN2, FERRY3, GATAD2B, CHD8, EPG5, CDH23, MBOAT7, SLC25A22, FBXO31,
EHMT1, ZC3H14, PGAP1, EDC3, LMAN2L, TRIM8, MED25, TRAPPC9, ATAD1, LHX4, SLITRK1, METTL23, HGSNAT, B3GALNT2, SIK1, ARX, STOX1, MFSD8, NHLRC1, CISD2

Score below 0.1, mostly text-mined (183):
APOE, IL6, PER3, CRP, HLA-DQB1, BDNF, MTNR1B, SLC6A4, PDSS2, BMAL1, PER2, TIMELESS, COPD, IGLON5, COMT, CSNK1E, FMR1, GH1, HCRTR2, LRP2, MAOA, MT2A, ATXN1, VIP, HRH3,
MCF2L, OPN4, TMPRSS6, TPTEP2-CSNK1E, ACHE, ACP5, ADORA1, ADRA1A, ADRA2B, AGRP, AHR, ALDH2, ARSD, AVP, AVPR1A, BBS2, BCHE, BID, BRS3, CA1, CACNA1C, FLVCR2, CDR1, CECR, CRH,
CSE1L, CSF1R, CSF2, CSN1S1, CST3, ACE, DPP6, DRD1, DRD3, DRD4, EDNRA, ELF3, SLC29A1, ESR1, FANCC, FKBP4, FKBP5, FLG, FLNB, MTOR, GAD1, GC, GDF1, GLI2, GPR42,
GRN, NR3C1, HCRTR1, HLA-DQB2, HLA-DRB5, HRAS, IDS, IFNA2, IGF1, IL17A, EIF6, KCNJ11, LAMC2, LEP, LY6E, SMCP, MEIS1, NBN, NFKB2, NHS, OAT, P2RX7, PAX6, PER1, ABCB1,
SLC25A3, PLXNA2, PNN, PPARA, PRL, PSG2, PSG3, PSG5, REN, BRD2, ACSM3, SCD, SCN1A, SCN5A, CCL4, SSTR4, STAC, TNF, TPI1, TPO, TSC1, UMOD, VEGFA, XPO1, PAX8,
ARHGEF5, FZD4, SRPX, USO1, BTRC, ARTN, LPAR2, LGI1, KL, CCL4L2, IGSF6, NXF1, KAT5, CXCR6, CERS1, MALT1, PRSS21, PSIP1, SEC14L2, LPAR3, SMUG1, CNTNAP2, SLC17A5, HAVCR1, ACAD8,
KCNIP3, MAP3K20, NLGN3, SIAE, MOCOS, PLXNA3, ZC4H2, NPDC1, BMAL2, ACKR3, LGR6, PROK2, MPPE1, ASPSCR1, TRIM47, DBA2, MRGPRX3, MRGPRX4, CD200R1, GPR151, TAAR1, HT, OXER1, GPRC6A, NALCN,
MRGPRX1, CCL4L1, VN1R17P, GPR166P, PLF, NPS, SNORD116@, PTLS

Disease: Sleep Disorders
UMLS: C0851578
